Gene list: MP_INCREASED_LIVER_ENZYME_COENZYME_ACTIVITY
Species: Mus musculus
Database: MSigDB 2026.2.Mm, Mammalian Phenotype Ontology
Description: elevated ability of any enzyme or their cofactors, to act as catalysts to induce chemical changes in other substances in the liver
Exact source: MP:0014967

Members (11):
- Slc16a2 (solute carrier family 16 (monocarboxylic acid transporters), member 2)
- Glrx2 (glutaredoxin 2)
- Bcs1l (BCS1 homolog, ubiquinol-cytochrome c reductase complex chaperone)
- Pisd (phosphatidylserine decarboxylase)
- Lpin2 (lipin 2)
- Slc13a1 (solute carrier family 13 (sodium/sulfate symporters), member 1)
- Prop1 (paired like homeodomain factor 1)
- Serpine1 (serine (or cysteine) peptidase inhibitor, clade E, member 1)
- H6pd (hexose-6-phosphate dehydrogenase (glucose 1-dehydrogenase))
- Otc (ornithine transcarbamylase)
- Atp8a2 (ATPase, aminophospholipid transporter-like, class I, type 8A, member 2)
